glycerol dehydrogenase (NAD+) activity
Escherichia coli K-12, Gene Ontology annotations

Catalysis of the reaction: glycerol + NAD+ = glycerone + H+ + NADH.

Identifier: GO:0008888
Parent terms: is a oxidoreductase activity, acting on the CH-OH group of donors, NAD or NADP as acceptor
Aspect: molecular function
Evidence codes: EXP inferred from experiment; IBA biological aspect of ancestor; IDA direct assay; IEA electronic annotation

Genes annotated directly (1):
- gldA (L-1,2-propanediol dehydrogenase/glycerol dehydrogenase): enables, EXP PMID:18179582; EXP PMID:3920199; IDA PMID:40950; EXP PMID:6365902; 3 more

Shown not to apply (1):
- hcxA (hydroxycarboxylate dehydrogenase A): enables, IBA
